Organism: Homo sapiens
Source: Enrichr library BioPlex 2017
Set type: proteins that physically interact with the named protein or belong to its complex
Resource: http://bioplex.hms.harvard.edu/

Genes (19):
SLC39A12, CACNG4, VIPR2, TMEM108, SLC15A1, GHITM, SLC2A12, LYPD3, KCNIP4, MAS1, SLC39A9, HTR2C, TMEM171, LPAR4, GLMP, SIGLEC12, APLNR, EDNRA, GNRH1

Gene list: MTX1
